Organism: Saccharomyces cerevisiae S288C
Source: Gene Ontology annotations
Aspect: molecular function
Evidence codes: IBA biological aspect of ancestor; IDA direct assay; IEA electronic annotation

Genes annotated directly (2):
- CPS1 (Gly-Xaa carboxypeptidase): enables, IEA
- YOL153C (pseudo): enables, IEA

Shown not to apply (1):
- ECM14: enables, IDA PMID:33256608; IBA

GO term: metallocarboxypeptidase activity
Catalysis of the hydrolysis of a single C-terminal amino acid residue from a polypeptide chain by a mechanism in which water acts as a nucleophile, one or two metal ions hold the water molecule in place, and charged amino acid side chains are ligands for the metal ions.
Identifier: GO:0004181
Parent terms: is a carboxypeptidase activity; is a metalloexopeptidase activity
